Organism: Homo sapiens
Source: Enrichr library Rummagene signatures
Set type: gene sets mined from supplementary tables of open-access papers
Resource: https://rummagene.com/

Labelled down (861):
ABCA5, ABCB1, ABCE1, ABI1, ABRACL, ABRAXAS1, ACADM, ACAP2, ACAT2, ACSM3, ACTR6, ACYP1, ADAM10, ADD3, AFMID, AK4, AK4P3, AK6, AKR1C1, AKR1C2, AKR1C3, AKR1C4, ALDH16A1, ALDH1A1, ALDH5A1,
ALDH6A1, ALG10, ALG10B, ALG14, ALG5, ALG8, AMMECR1, ANGEL2, ANK2, ANLN, ANO5, ANP32E, AP1S2, AP3M1, AP5M1, APELA, APIP, APOB, AQR, ARF4, ARHGAP18, ARHGAP19, ARID1B, ARID2, ARL6IP1,
ARNT, ARPP19, ARSB, ATAD1, ATF7IP2, ATP1B1, ATP5F1C, ATP5MC1, ATP5PB, ATP5PF, ATP6V1A, ATP6V1C1, ATP6V1C2, ATP6V1D, AXL, AZIN1, B2M, B3GALT1, B4GALT1, B4GALT6, BCAP29, BCL10, BCLAF1, BET1, BRCC3,
BROX, BTF3L4, BUB3, BZW1, CA3, CA5B, CACNA2D1, CACNA2D3, CALM2, CAPZA1, CAPZA2, CARMIL1, CARNMT1, CASP2, CBLL1, CBLL2, CBX3, CBX5, CCAR1, CCDC117, CCDC172, CCDC77, CCNB2, CCNC, CCND2,
CCNE2, CCT2, CCT5, CCT8, CD109, CD3G, CDC42, CDC42SE2, CDC7, CDH9, CDK2, CDK5RAP1, CDK7, CDKAL1, CEBPZ, CEBPZOS, CENPK, CENPN, CENPW, CEP152, CEP20, CEP70, CEPT1, CGN, CHORDC1,
CHP1, CHUK, CIP2A, CISD2, CKS1B, CLDN11, CLDND1, CLIC4, CLPX, CMTM6, CNOT9, CNTN1, COMMD10, COMMD2, COPS4, COX15, COX16, COX17, COX7B, COXFA4, CPA2, CPNE8, CPS1, CPSF3, CRIPT,
CSRNP3, CTDSPL2, CTSK, CTSL, CTSV, CUL4B, CUL5, CUZD1, CWC15, CWF19L1, CXADR, CYCS, CYP20A1, CYP2B6, CYP3A5, DAAM1, DARS2, DAZ1, DAZ2, DAZ3, DAZ4, DAZL, DBT, DCAF13, DCAF17,
DCBLD2, DCP2, DCPH1, DCUN1D4, DDX1, DDX18, DENR, DEPDC1B, DLGAP5, DNA2, DNAH3, DNAJC24, DNAJC3, DOCK5, DOCK7, DPPA3, DPPA4, DPY19L3, DPY19L4, DPYSL2, DR1, DRC3, DRC8, DSC2, DSG2,
DYNC1I2, DYNC2H1, EAF2, ECT2, EDIL3, EEF1E1, EFNA5, EHBP1, EIF2A, EIF2AK2, EIF2B3, EIF2S3, EIF2S3B, EIF3D, EIF3E, EIF4B, EIF4E, EIF4E2, EIF4G2, ELL2, EMB, EMC2, ENAH, ENOX2, ENPP1,
ENTPD7, ENY2, EOGT, EPRS1, ERI2, ERO1A, ETFRF1, ETNK1, ETS1, ETV1, EXOSC8, EXOSC9, EXPH5, EYA3, FAABTP, FAM114A2, FAM171B, FAM227B, FAM234B, FAM76A, FANCD2, FANCL, FAR2, FARSB, FBXO3,
FBXO48, FBXO8, FERMT2, FGF12, FMO1, FRG1, FXR1, FYTTD1, GABARAPL2, GABPB2, GALC, GALNT5, GAN, GAS2, GCA, GET1, GFM2, GFPT1, GHITM, GINS1, GK5, GLIPR1L1, GLMN, GLS, GLT8D2,
GLTP, GMFB, GNG10, GNPDA2, GOLIM4, GOLM2, GOLT1B, GPBP1L1, GPC6, GPD2, GPR27, GPRASP1, GRHL2, GSTCD, GTF2H3, GUCD1, GULP1, H1-3, H2AZ1, HACL1, HAT1, HAUS1, HBS1L, HDAC1, HECTD2,
HELLS, HELZ, HESX1, HHLA1, HIBCH, HIGD1A, HIPK1, HLA-DRA, HLTF, HMGB1, HMGB2, HMGB3, HMGCS1, HMGN3, HMGN5, HMMR, HNRNPA3, HNRNPH1, HNRNPH3, HSBP1L1, HSPA8, HSPE1, HTR1D, IDH1, IFITM1,
IFITM3, IFT80, IFTAP, IMPA1, ING3, INPP5F, INTS2, INTS4, IREB2, IRF6, ITGA1, ITGAV, JAZF1, KAT2B, KCNAB1, KCTD12, KGD4, KIF15, KIF18A, KIF20B, KIF21A, KIF5A, KLHL4, KNL1, KNTC1,
KRABD5, KRIT1, L3MBTL3, LAMTOR3, LBR, LIMA1, LIN28A, LIN7A, LIN7C, LMBRD1, LMO3, LPAR4, LPP, LRBA, LRCH2, LRRC40, LRRC49, LRTOMT, LSM12, LSM3, LSM5, LTN1, LUZP2, LYG2, LYPLAL1,
LYRM7, LYSMD1, MACC1, MAD2L1, MAGOH, MAGOHB, MAGT1, MAL2, MAPK1IP1L, MAPK8, MARCHF6, MATR3, MCFD2, MDH1, MED14, MED4, MEX3D, MFN1, MFSD1, MGST1, MINDY3, MIX23, MLH1, MLLT11, MMADHC,
MME, MMGT1, MMS22L, MMUT, MNAT1, MOCS2, MORF4L2, MOSPD1, MPDZ, MPHOSPH6, MPHOSPH9, MPV17L, MPZL3, MRPL1, MRPL13, MRPL22, MRPL24, MRPL42, MRPL47, MRPL48, MRPS18C, MRPS22, MRPS9, MTFR1, MTHFD1,
MTREX, MTRR, MTTP, MYL12A, MYL12B, MYO5C, N4BP2, NAA20, NAALAD2, NAPB, NARS1, NCAPG2, NCAPH, NDC80, NDUFA12, NDUFA5, NDUFA9, NDUFB1, NDUFB3, NDUFB5, NDUFS1, NECAB1, NEDD1, NEDD4, NEXN,
NIPSNAP3A, NIPSNAP3B, NMD3, NMI, NOL9, NOP58, NPHP3, NPM1, NRAS, NRK, NSF, NTS, NUCKS1, NUDCD1, NUDT13, NUDT19, NUDT3, NUF2, NUP107, NUP155, NUP160, NUP205, NUP37, NUP43, NUP50,
NUSAP1, NVL, NXT2, OAT, OGT, OMA1, OPA1, OPN1SW, ORC3, ORM1, ORM2, OSBPL8, OSTC, OTUD6B, OXCT1, PAFAH1B2, PAIP1, PARD6B, PARG, PARP2, PARPBP, PATJ, PBRM1, PCDHB10, PCDHB9,
PCLAF, PCNX4, PDCD10, PDGFD, PDLIM5, PDS5B, PDZD8, PET100, PEX3, PFDN4, PFKFB2, PGAP1, PGGT1B, PHACTR2, PHF6, PHKB, PICALM, PIK3C3, PITPNB, PJA2, PLCE1, PLEKHA3, PLRG1, PLS1, PLS3,
PMPCB, PNPT1, POLA1, POLE2, POLR2B, POLR2K, POLR3G, POMP, PPHLN1, PPIL4, PPIP5K2, PPP1CB, PPP1R2, PPP1R2B, PPP1R2P1, PPP2R1B, PPP2R5C, PPP3CA, PPP3R1, PRDX3, PREPL, PRIM2, PROM1, PRORP, PRR11,
PRXL2C, PSMA3, PSMA5, PSMA6, PSMB4, PSMC2, PSMC6, PSMD14, PTBP2, PTGES3L, PTPN11, PTPN14, PTPRF, PTS, PTTG1, PTTG2, PTTG3P, PUM3, PUS10, RAB21, RAB2B, RABGAP1L, RABL3, RAD51AP1, RAD54B,
RALGPS2, RANBP9, RAP2B, RAP2C, RARS1, RASGRF2, RASSF3, RB1, RBBP5, RBIS, RBM25, RBMS3, RCAN3, RDH10, RDX, RECQL, RFC3, RIMOC1, RINT1, RMND5A, RNF125, RNF13, RNF2, RNFT1, RO60,
ROBO1, RPL23, RPP30, RPS26, RPS26P11, RRM1, RRM2B, RRP15, RSL24D1, RSPRY1, RWDD3, SACM1L, SAMD3, SAMD8, SAR1A, SASS6, SCFD1, SCG3, SCML2, SCN7A, SCP2, SCPEP1, SDAD1, SDHD, SEC23IP,
SEC61G, SEL1L, SELENOF, SELENOI, SEMA3D, SEMG1, SEMG2, SENP7, SEPTIN11, SEPTIN7, SERINC1, SERINC3, SERPINI1, SET, SETSIP, SF3A3, SF3B1, SFXN1, SGPL1, SH3BGRL, SINHCAF, SKA2, SKIC3, SKIL, SLC10A7,
SLC11A2, SLC12A2, SLC15A2, SLC16A1, SLC25A14, SLC25A24, SLC25A40, SLC30A7, SLC35A3, SLC35F1, SLC35F2, SLC38A1, SLC38A4, SLC38A9, SLC39A10, SLC39A11, SLC39A9, SLC44A5, SLC49A4, SLC6A15, SLC7A2, SLCO4C1, SLK, SLU7, SMARCAD1,
SMC2, SMU1, SNAP23, SNX27, SORBS2, SORL1, SP100, SPAG5, SPAST, SPC24, SPC25, SPCS2, SPDL1, SRBD1, SREK1IP1, SRP54, SRP9, SRSF6, SS18, SSB, SSBP1, SSR1, SSR3, ST6GAL2, ST8SIA1,
STAG1, STAG2, STAT4, STC1, STK17B, STK26, STK4, STOM, STRN3, STT3A, STX12, STXBP3, STXBP4, SUCLG1, SUDS3, SUGT1, SYPL1, SYT4, TAC1, TAF9B, TAOK1, TATDN1, TBC1D15, TBC1D23, TBC1D24,
TBC1D31, TBC1D32, TBL1XR1, TCEAL9, TCF4, TDG, TECTA, TEK, TENT2, TEX14, TFAP4, THOC2, THRAP3, TIPIN, TLK1, TM6SF1, TMBIM4, TMCO1, TMEM144, TMEM167A, TMEM182, TMEM209, TMEM33, TMEM41B, TMEM45A,
TMTC3, TMX1, TMX2, TOMT, TOP2A, TOR1AIP2, TP53, TPRKB, TRA2A, TRAPPC13, TRAPPC2, TRAPPC6B, TRDMT1, TRIQK, TRMT11, TSC22D2, TSLIG1, TSN, TSNAX, TSPAN10, TSPAN12, TSPAN6, TTC3, TTC39C, TTK,
TUBGCP4, TWSG1, TXN, TXNRD1, U2SURP, UBA3, UBA6, UBB, UBE2J1, UBE2N, UBE2NL, UBE2V2, UBE4A, UBR1, UBXN2B, UBXN8, UCHL3, UGDH, UNC80, UPF2, UPK1B, UQCRB, UQCRC2, USO1, USP15,
USP9X, UTP11, UTP20, UTP6, VAPA, VBP1, VGLL3, VPS45, VRK1, VSIG10, VSNL1, VTA1, WDR12, WDR3, WDR35, WDR48, WDR72, WDR76, WIPF3, WNK3, WRN, WWTR1, XPO1, XPO4, XPOT,
XRCC4, XRCC5, YIPF6, YTHDF2, ZC3HAV1, ZDHHC2, ZFAND1, ZMYM6, ZNF117, ZNF160, ZNF207, ZNF347, ZNF486, ZNF490, ZNF506, ZNF532, ZNF595, ZNF665, ZNF679, ZNF708, ZNF716, ZNF718, ZNF722, ZNF726, ZNF728,
ZNF732, ZNF735, ZNF90, ZNG1A, ZNG1B, ZNG1C, ZNG1E, ZNG1F, ZRANB2, ZWILCH, ZYG11B

Set: PMC7266156-supp 073502.119 Supplemental TableS1 YTHDF2 DESeqResults FINAL.xlsx-Downregulated-All Down Regulated Genes Log2 Fold Change -1 AND Adjusted P-Value 0 05
Study: PMC7266156
